# extracellular vesicle (GO:1903561)

Organism: Mus musculus
Source: miEAA, GO Annotations indirect mature

microRNAs (44):
mmu-miR-3069-5p, mmu-miR-3572-3p, mmu-miR-1193-5p, mmu-miR-1198-5p, mmu-miR-344e-3p, mmu-miR-212-3p, mmu-miR-466a-5p, mmu-miR-709, mmu-miR-379-5p, mmu-miR-181a-5p, mmu-miR-329-3p, mmu-miR-743b-3p, mmu-miR-466d-5p, mmu-miR-325-3p, mmu-miR-467f, mmu-miR-297c-5p, mmu-miR-15a-5p, mmu-let-7b-5p, mmu-miR-132-3p, mmu-miR-298-5p, mmu-miR-410-3p, mmu-miR-804, mmu-miR-362-3p, mmu-miR-466l-5p, mmu-miR-466i-5p,
mmu-miR-1187, mmu-miR-539-5p, mmu-miR-297a-5p, mmu-miR-466k, mmu-miR-706, mmu-miR-1839-5p, mmu-miR-466e-5p, mmu-miR-466f-3p, mmu-miR-297b-5p, mmu-miR-669f-3p, mmu-miR-466i-3p, mmu-miR-511-3p, mmu-miR-743a-3p, mmu-miR-344d-3p, mmu-miR-1967, mmu-miR-149-5p, mmu-miR-582-5p, mmu-miR-5134-5p, mmu-miR-466p-5p
